Organism: Homo sapiens
Source: Harmonizome dataset GO Biological Process Annotations
Set type: biological process
Association: gene-biological process associations from curated gene annotations
Measurement: association by literature curation

Genes (1):
BNIP3

Set: intrinsic apoptotic signaling pathway in response to hypoxia
A series of molecular signals in which an intracellular signal is conveyed to trigger the apoptotic death of a cell. The pathway is induced in response to hypoxia (lowered oxygen tension). Hypoxia, defined as a decline in O2 levels below normoxic levels of 20.8 - 20.95%, results in metabolic adaptation at both the cellular and organismal level. The pathway ends when the execution phase of apoptosis is triggered. (Gene Ontology, GO_1990144)
Link: http://amigo.geneontology.org/amigo/term/GO:1990144
